Organism: Canis lupus familiaris
Source: Gene Ontology annotations
Aspect: molecular function
Evidence codes: IEA electronic annotation

Genes annotated directly: enables, IEA (5):
SLC29A3, SLC22A13, SLC17A3, SLC17A4, SLC2A9

GO term: urate transmembrane transporter activity
Enables the transfer of urate from one side of a membrane to the other. Urate is the anion of uric acid, 2,6,8-trioxypurine, the end product of purine metabolism in certain mammals and the main excretory product in uricotelic animals.
Identifier: GO:0015143
Synonyms: uric acid transmembrane transporter activity
Parent terms: is a salt transmembrane transporter activity
